# DMBX1 (diencephalon/mesencephalon homeobox 1)

Organism: Homo sapiens
Source: ChEA3 tissue library, prostate
Content: genes co-expressed with the factor in samples of this tissue

Co-expressed genes (300):
AKR7A3, TEX38, UBL4B, FAM167B, HES5, CALML6, FTH1P1, TAFA3, CD164L2, CFAP276, BEST4, CCDC163, TNNI3K, TEKT2, GABRD, FCN3, ZMYND12, TMEM240, C1QTNF12, GPR3, SLC45A1, CFAP57, FAAHP1, KIF17, CLCNKA,
RP11-490K7.4, HCRTR1, PLPPR4, SPAG17, KANK4, RP5-1056L3.3, SLC2A7, MMEL1, CCDC24, FAM43B, UBE2FP3, SYT6, CPLANE2, RP4-740C4.5, AKR7L, DISP3, CIROZ, RP11-58A11.2, CORT, TNFRSF4, IL23R, GJA4, FOXO6, PERM1, ZNF691,
DIRAS3, GIPC2, RAB42, ATXN7L2, SMIM1, OXCT2, ANO7L1, MMP23B, TFAP2E, BMP8A, ZNF684, CHD5, SCNN1D, PRDM16, EVA1B, RP11-767N6.2, RPS15AP10, FAM110D, RSPO1, EXTL1, EPHX4, TBX15, RP4-635E18.9, RP5-1052I5.2, GPX7,
PLA2G5, TMEM61, ANKRD13C-DT, CYP4Z1, PPM1J, SPATA1, CFAP144, COL24A1, ST6GALNAC3, TLCD4-RWDD3, BMP8B, CCDC17, TMIGD3, OSCP1, DIO1, IAPP, ZFP69B, LURAP1, GFI1, DYNLT4, GPR61, BEND5, GPATCH3, ZSCAN20, PARS2,
RHCE, MUTYH, RHBG, SLC6A17, TSSK3, CFL1P6, TNFRSF18, BCL2L15, NPPA, CTRC, RP11-486B10.4, C1orf50, FAM229A, SLC30A2, AUNIP, HPCA, SLC66A1, SLC25A34, CSMD2, ELOCP19, TP73, WNT4, ARMH1, PPIEL, AC008759.1,
ZBTB48, ADORA3, EFCAB7, PLEKHN1, EPHA8, ST3GAL3, TTLL10, MDS2, KTI12, C1orf159, KDF1, RP11-570L14.1, OVGP1, KCNQ4, DCDC2B, GRIK3, MIIP, IL12RB2, EXO5, ANKRD65, ZFP69, MCOLN2, SYPL2, ATG4C, TAL1,
SVBP, MECR, ABCA4, TRIM45, AMIGO1, KCNA3, ZNF215, ZSWIM5, RBP7, GLIS1, FNDC5, CENPS-CORT, CD101, TOE1, C1orf210, IL22RA1, HES4, MST1P2, HTR1D, HSPE1P8, C1orf216, FPGT-TNNI3K, MATN1, GJA9, MTMR9LP,
AZIN2, ZYG11A, CNKSR1, RP5-864K19.6, KCNA2, SLC35E2A, AP4B1, MASP2, MED18, ZNF683, SLC24A2, TEX46, MKNK1, ZBTB17, AC090154.1, DNASE2B, TAS1R3, CZIB, HAO2, TIE1, IGSF21, OLFML3, TRIM62, CHCHD2P6, DFFB,
PPIH, ERICH3, TRIT1, LDLRAD2, HPDL, IQCC, RP11-244H3.4, ZNF593, DDX11L9, C1QA, FBXO44, AK5, NCMAP, ADGRL4, MORN1, THAP3, TMEM39B, INSL5, RNF220, CH17-60O17.11, IGHVII-44-2D, PLA2G2F, CCDC28B, PHF13, HMGCL,
FPGT, PIGV, SLC5A9, ST7L, PANK4, RHBDL2, ADGRB2, AGMAT, RP11-345P4.6, DNAI4, CASS4, RP11-465B22.3, PLA2G2D, WRAP73, SYDE2, TNFRSF8, TRMT13, C1QC, BDKRB1, ZMYM6, CYB561D1, INTS11, RER1, E2F2, DIPK1A,
PDIK1L, RP5-1115A15.2, EPHA10, FRRS1, C1orf174, UBXN10, HENMT1, CASP9, IFT25, HSPE1P27, C1orf52, PAFAH2, TMEM53, C16orf95, S1PR1, TRNAU1AP, RP11-475E11.9, RP1-27O5.3, SPOCD1, DCLRE1B, ADPRS, SNIP1, KLHL17, CIMAP3, PEX14,
CTNNBIP1, NPHP4, CAMTA1, TAS1R1, TMEM234, DRAM2, SMIM12, RP4-654C18.1, AP003068.18, ANGPTL3, HSPE1P10, RP11-231P20.2, RP11-184I16.3, RWDD3, FAAH, GTF2IRD2P1, SHISAL2A, MEAF6, LDLRAD1, ALX3, RP5-882O7.1, CENPS, EXTL2, KYAT3, CA6
